Set: ventral lateral nucleus
Species: Mus musculus (genes given as human orthologs)
Database: Harmonizome dataset Allen Brain Atlas Adult Mouse Brain Tissue Gene Expression Profiles
Set type: tissue
Association: gene-tissue associations by differential expression of gene across tissues
Measurement: gene expression by in situ hybridization

High expression (800):
LAMP2, VSIG8, LEF1, CRYBB3, UROS, CRYBG1, HYCC2, SLC5A9, SAMD5, WTAP, ARHGAP28, FHDC1, PLGRKT, PEAK1, IFNB1, CEND1, MYO5A, TAS2R13, ADARB2, EPO, F2R, FRYL, OAS2, APBB2, OGG1,
RETREG1, GLIPR2, ZDHHC11, MIEF2, PRKCD, TRDMT1, GJC1, ATP2A2, SNAPC5, NEIL2, SMIM20, IAH1, FANCL, LMNTD2, RAMP3, PPP4R4, PRKD1, LYPD8, SECISBP2L, TBC1D25, HUS1B, AKR1C4, TFDP2, OR4E2, XYLT2,
MEFV, SIAH1, ZSCAN21, IGF1R, EHBP1, EXTL3, PPP2R5D, GPR107, MCU, KHDC4, SLC35E2B, RNF220, TFEB, PHLPP1, GDF11, IFIT2, ATF4, NSMF, ANKRD22, FIGN, CNNM1, PROM2, RAB37, GABRB2, SH3D19,
SYNJ2, HIRA, SENP8, CORO1B, PTPN4, MPHOSPH9, MEOX2, ESYT2, ATXN7L2, EML3, AVPI1, TMEM131, PLEKHG1, ZNF558, HEXIM1, CLVS1, GALNT17, ERO1B, RORA, LENG9, TMEM163, FAR2, ANAPC7, FGF17, MYH13,
RIT1, LHFPL6, FAM163A, ZFAT, CCDC125, IQCE, GBE1, FLNB, KCNQ3, MRGBP, SLC15A5, C6orf163, TRIM17, RAB4A, YBEY, ADARB1, TLCD4, TLN2, CNKSR1, PTPN3, SHC3, RASL11A, TRPM5, GLYAT, PCP4,
SOCS6, MGST3, ALX4, MEDAG, HESX1, RHOC, ORC4, TEKT5, TTLL7, ITGAE, GADL1, IRS2, GPR12, CD3D, MTMR1, KLHL11, AKR1E2, MYBPH, SPTLC2, CCDC136, GRM1, NEURL2, INPP5D, ARL5C, ATP10A,
B4GALT5, EVA1B, VANGL1, MB21D2, INPP4B, PPARD, PLCB4, MRGPRD, MBIP, LRTM2, KCNK15, PRSS37, ORC2, RAB3C, ST6GALNAC1, WDR44, KCNJ12, RRAD, CLMN, ZBTB38, TAGAP, CHRNA4, SCN2B, ALPI, NDUFA10,
MRPL51, BLTP3B, GDPD5, CBX4, IYD, CACNA1C, ABHD12B, C1orf174, CLDN14, TM7SF2, FAM110B, ZCRB1, SAYSD1, KCNC2, ENAH, AFAP1, VWC2, IFT57, GSS, SIK3, PAQR8, SERPINA10, C11orf87, DEPDC5, PALS2,
GPAT2, FAM185A, OPLAH, SHISAL1, ATG9A, SDK2, RHOU, SCAI, CADM4, PUSL1, VGLL1, TBX19, SULT1C2, KDM3B, SYT9, SPON1, PPM1H, GCDH, ADPGK, ZMAT4, TMEM167B, ZNF385B, AMOTL1, RCAN2, COLGALT2,
ANKRD34C, CLK3, MARCO, PCCB, TXNDC8, ARL3, MRPS28, TTC19, BCL7C, CENPC, ATRX, IFI35, MICAL2, ASPSCR1, POLR1G, EML1, ATP5F1D, REPS2, NEB, NIN, SLC25A37, ALDH3B1, SIGLECL1, CNTN4, TIMM10B,
ADGRA1, NCF4, CREG1, FRMD4A, GTF2H3, FRAS1, SLC41A2, OTOA, ZNF707, PARP2, CYP17A1, NUDT4, NOPCHAP1, MARS2, SLC16A3, CCDC116, MYO5C, RORB, FBXO48, PHKA2, OXSR1, PRKCH, RGS16, HTT, SEPTIN10,
LCN12, GEMIN7, SASH1, HRH3, SIRT1, PAX1, NTNG1, NANOS3, TRIM39, DDAH1, HSD17B14, ZSCAN5B, ODAM, GPC1, CSGALNACT1, TRPM6, NUDT1, CNKSR3, PCNP, PALM2AKAP2, RAP1GDS1, PYCR2, SCUBE2, PDHA1, OXCT1,
THEM5, SCML4, CPLX1, CWH43, POLB, MOSPD2, SORCS3, LIF, CENPK, LRRTM1, AWAT2, GALNT9, TPGS1, TENT4B, OLR1, ACTR5, ENO3, B9D1, PPM1K, TSPAN11, BMPER, LIG4, BOK, CORIN, VCF1,
ZNF217, FZD6, WRAP73, PDZD8, IRAG1, GABRD, NRL, P2RX4, RBM45, MAP6, NOG, CCDC81, CLMB, FN3K, SLITRK6, NRN1L, GGT7, FPGS, SPATA33, SEL1L3, CECR2, SERP2, ZNF407, TPGS2, FAM227B,
KCNJ9, OGFRL1, TAB3, NRIP3, RBBP9, CHD9, CDYL, PPP2R2D, NFE2L3, RHOB, ADGRG2, SLC1A1, SACK1C, NR2F1, LOXL3, ZCCHC3, ATP1B1, CCM2, GPRC6A, OR14J1, ANGPT2, MGAT5, SLC45A1, STRAP, PMVK,
PROX1, FAM20C, FYB2, ACTRT2, GARRE1, ZNF18, SH3KBP1, SLC39A2, PPP1R9B, SYT6, BOD1L1, HAAO, SDK1, GABBR2, ZSCAN12, RELCH, OSBPL5, RTTN, PDP1, TP63, MCCC2, MECP2, PAPPA2, DRD3, MIF4GD,
POLR1E, ZPLD1, APOM, TAF1, GABRA4, TRMT61A, RBFOX1, LTB4R, SLC1A2, ATP11C, IL1B, ARSJ, CKB, INPP5A, KPNA2, HMCES, PLPP4, APOBEC4, HR, ZNF462, TM9SF3, FOXD2, CCDC134, FOXM1, PMM1,
RIMS3, ADGRG6, FREY1, HOMER2, GSTO2, NANS, SPTAN1, ZNF592, ABCC5, FADS6, CYP46A1, HSD17B1, ERCC4, MMP15, COL6A6, SACK1E, ENTREP1, NGF, ZAP70, PAXX, DLGAP4, COXFA4L3, HMMR, GOLGA4, PPP2R5E,
UFL1, RAP1GAP, VDAC1, CRELD1, PIGY, MRPS9, LYRM4, DNM2, CHCHD3, UBE2G1, ABCF1, ASB9, LOC101929327, MARCHF10, ZNF423, RBM27, TEPSIN, ARL14EP, AKAP10, CAMK1D, DCLRE1B, FGF9, ACAD11, ADAMTS19, PDE7B,
KLHDC9, RCC2, GLI2, CMPK1, COXFA4L2, MFAP3L, SEMA4B, RWDD3, PPP2CB, TMEM258, WIPI1, BORCS8, LENG1, GPR4, UTP14C, PRDX5, SNX9, LRRN2, PURG, FMC1, LMCD1, GOT2, NHLH2, ITGA2, CHP2,
TK1, PPARGC1A, EPN3, ARSA, DUS4L, GAST, TEX38, DDHD1, YEATS2, ADAP2, CTNNB1, TAFA4, ANXA6, WDR5, OSBPL3, COX6A1, CDC42EP2, AGTPBP1, GKN2, CDKL5, HYCC1, DGKI, SEC14L4, BSN, WNT3,
XRRA1, RIOX1, MEGF9, SPTSSB, OPN3, ADRB1, DNAAF19, NHERF1, TXN2, AUNIP, CTNND1, PKD2, ELL2, RTN4RL1, FSCN1, CLCF1, MRPL34, HENMT1, C11orf52, TYK2, GTF2IRD1, RRP9, GHRL, SMAD2, NAT8,
RABEPK, FUNDC2, RIPPLY2, GRK5, HIP1R, USP15, GRB14, ACSL4, AP5B1, PRSS27, ZDHHC22, LOC100129520, MYO1B, NDOR1, FGD3, RASSF3, ZNF226, PPP1CB, KITLG, TEKTL1, HIPK4, TRIM6-TRIM34, AGFG1, CFAP107, CORO2A,
SEMA6A, SCIN, TEX56P, DDX52, RASGEF1B, TSPAN14, ABCA3, TSGA13, TGDS, SETD7, LOC100132146, GALR2, TRIM54, COX7B, MOB1A, PHACTR4, MPND, SPOCK3, RBM48, IGSF9B, USP13, CACNG5, C16orf96, OSR2, DCLK2,
MYLK4, COASY, BMAL1, ATP5MC1, ZNF688, EFNA4, OBSCN, SLC3A2, FGF16, PTPN7, CGAS, CRYGD, CHST6, C10orf53, TMC3, MNAT1, TOP1, PTPN23, RGS7, MRPS7, DDX21, LARS2, XAF1, PLEKHA8, PDHX,
CFTR, CACNA1G, ARHGEF40, MMP1, KCNA4, PANK1, SARS1, SLC24A2, BRF2, MLF2, ADAM11, ADAMTS15, CBX8, GRID2IP, PXMP4, SERBP1, LCN8, WFDC9, NAGS, VWA8, ATG4B, KAT2B, MAGEB18, ASAP2, DUOX1,
TUBB3, TSEN34, ZNF579, RAB11A, ZFAND6, NEK1, CATSPERZ, TRIT1, NDUFS4, FRMPD4, OR4C3, TSG101, PCDHB3, PI15, FAM89A, RBM20, RAD23A, ZFYVE21, MGAT5B, SLITRK3, ENDOU, CDK18, AAR2, TMEM8B, TIMM10,
UNKL, LGALS2, DSG4, ARHGEF2, KLK7, FBXW10, DFFB, PRKDC, GBA2, POLG2, PPFIBP1, MANBA, SKIC8, POLR2F, RHOBTB3, ANKK1, PPIF, FCRL5, UPK3B, CAPN10, FNIP2, FH, BTBD2, DCTN3, SVOPL,
FUT9, NR2C1, UNC45A, WDR91, UBE2W, SLC2A13, NCBP3, PEX13, TCF7L2, BCOR, ZNF383, CDK2, IL10, NARF, OR10V1, KCNJ2, BMERB1, DDA1, NFASC, ACSL3, GRK3, MST1, LIN52, BTBD3, RGS8,
RAB6B, APC, CLEC4M, SRXN1, GNB3, TJP1, ACVR2B, MED29, SESN2, SLC6A17, SIRT4, CERS4, ARHGAP44, RITA1, FES, DCLRE1A, ERICH6B, LAMA5, ZNF143, REV1, PHTF2, PHRF1, SLC39A13, DNASE1, DNAH8,
TOGARAM2, ORAI3, CDNF, MED17, ZNF777, CHRNB2, TET2, CDX1, ZNF410, L1CAM, AUTS2, SLC23A2, PRSS45P, PUS7, AGPAT5, AGER, PHF21A, PPM1L, OR8D4, SLFN5, CCDC28A, C1QL4, SMPX, ZNF235, SAR1B,
TRPC3, TIMM23, PGAM1, CDC25C, TRUB1, FAM221A, CCDC17, MDH1, ZNF287, UBA3, ERC1, COL2A1, NSL1, HOXA5, TBC1D14, REEP1, PCSK2, ITGB1BP1, MS4A2, ARMC6, CDK16, GPAT4, SHC1, MGST2, VWC2L

Low expression (605):
NSMCE1, TOR1A, GASK1B, ZFYVE26, SYN3, LYZL4, PRRX1, ASPHD2, BORCS5, XTBD1, CCDC171, RPS19, LYSMD3, HCN1, KDM8, AQR, WSCD2, BRD8, RPS12, NME8, TMEM219, EIF3K, ASXL3, GPR85, AFDN,
SLC39A6, TRPC5, USB1, DLGAP2, NGEF, C12orf42, NEURL1, ATP10B, CTDSPL, C12orf43, CDH9, DPAGT1, ARHGAP33, CCL22, MRPS18C, BIK, CACNA1E, MARCHF4, NUFIP1, PRSS12, LDOC1, CUBN, PABPC4, CNR1, BMP5,
SLC9A9, TMEM109, GOLGA7B, ERP29, USP46, RAPGEF4, PENK, MLC1, PGGHG, BCAS2, TRDN, RELN, HPS4, GPR26, ACAT2, COL6A1, TRPC7, MPPED2, GCNT2, STX19, CCR8, EGFL6, GSE1, SCRG1, C1orf21,
DTD2, CDKL4, NMU, RAB3B, RUNDC3B, SSBP2, RPS10, PHYHIPL, DSC3, BEST2, PKNOX2, MPP4, POLR2G, SLC5A11, ACKR1, SLC26A8, SAMD4A, RYR2, NT5C1A, COG5, LMAN2L, MS4A3, ALCAM, CHST15, SFRP1,
TLR1, PDZRN3, HAO2, ATP8A1, RPS7, GMIP, IFT46, PLK5, PSMD12, FBXO16, TMEM128, SCGB3A1, LACC1, RPS26, NFXL1, TRIQK, CLDND1, C3, GSTM4, MMP17, SLC5A7, CADPS2, TOPORS, KLHL31, ITFG1,
CNTF, ZMIZ1, REX1BD, INTS8, DDX6, GPRIN1, PARM1, EPB41L1, MIDEAS, FXYD6, DCAF4, IL16, NUP155, NFIB, SP6, SLC6A14, DYTN, SLC7A14, RSPO3, TSC1, LAMTOR1, SH3RF3, GORASP1, PPP1R14D, CHERP,
B4GALT6, BCL2L10, TBC1D8B, MAP2K1, TRIR, DHRS7, TIMD4, GOLPH3L, INSM2, VGLL4, ZNF711, FUNDC1, ME2, KCNU1, KCNV2, ZFAND2B, CRISPLD1, LMNB2, NTN3, STAG1, TMEM185B, WFIKKN1, EML5, TRAM2, OCSTAMP,
IL24, PPP6R1, CTSK, VAV2, TBC1D1, CASP8, HSPB1, GSDMA, SARDH, CHMP2A, FAIM, MBOAT7, PPIL1, LRRC55, VPS26B, NLGN2, ACTR3, SLC52A2, LRPAP1, ENSA, ANO9, H3C15, B3GNT2, IDO1, SORL1,
SLA, NEGR1, GCAT, BARX1, SOAT2, TMEM131L, HSPA14, TRHDE, MAN1A1, UBR1, CBLC, ERAP1, KIFC1, POLD3, EIF4ENIF1, PCDHGA1, SRGAP3, KPNA3, PIM2, TTLL12, HPCA, HUS1, CMIP, GMPPA, STPG4,
CRY1, LAMA3, DAB1, CROCC, OVCA2, DNAJC17, CDX2, SMG5, SLC22A25, GPR171, ADCYAP1R1, LAYN, PEG10, PTN, CIC, CDKN2B, PRMT2, RRAS, TMEM97, SERPINI1, CNTNAP4, GTF2H2, SH3BP5, MMD2, ARL5A,
PTPRU, MAP4K1, ACSM3, STARD7, PEX26, CD177, MRPL11, STAC2, SPNS2, VANGL2, OPHN1, ETFB, TBL1X, GBP5, GTF2A2, FBN1, KCNC4, CDKN2C, CYP4F8, RHOQ, KRTAP13-2, ZBTB10, NXN, GMFB, MBNL3,
STOM, VAMP4, SNX4, ARMH1, USP51, NEU2, INHBC, EBF1, C2CD4A, GABRG2, CABP7, SNRNP200, AADACL4, RMND5B, TLE1, PLCXD3, C17orf75, WASHC1, CPA1, NCAM2, IL2RB, ADGRL2, ARMC8, MPL, NPTX1,
LOC728392, ABHD5, PSD, TIMM8B, SEPTIN6, LAMP5, UBE2C, OR2T8, RBIS, TMCO1, DNA2, CATSPERD, IL1RAPL2, TLE4, ADCY2, CDC7, MCM3AP, NTRK2, LYPD1, MUSTN1, CACUL1, STX1B, RTP1, RCL1, TESK1,
SLC31A2, RADIL, PAGR1, COQ4, TMEM248, RPRM, RRM2B, AFF4, CATSPER1, MOB3B, TMEM221, DPM2, ARF3, PFKFB3, OCLN, FGF1, SOX14, TAAR2, PAX9, DLG1, ACVR2A, MCOLN1, SMAGP, CXCR1, CHRD,
CCL2, IL25, TLR6, PDGFD, WDR83, WDR27, BRMS1, RASGEF1A, RABL3, PAK6, C1GALT1, GDF2, PCGF6, RPL5, PHYHIP, RHBDL3, SLC35G1, FAM90A1, MPP2, RAD51AP1, COL19A1, IQSEC3, YPEL5, ZBTB11, LRP1,
TMED6, DKK3, FLRT3, ZDBF2, MEST, SLC22A17, PELI2, TRPC4, CRH, PYGO1, CADM1, SEPTIN14, PCGF3, AIMP2, CIMAP1C, ZNF518A, RIPPLY3, RPS15A, EPHX1, GPR87, PYGB, KCNT1, GPR18, CRYGB, TMPRSS6,
NDN, SMAD3, ABLIM2, ACTL6B, KANSL1L, MNT, TRIM27, MTHFD1L, NTRK3, PCLAF, SPHKAP, CACYBP, COIL, ABL1, APLP1, ELFN1, TGM4, SDR42E1, PFKFB4, AQP7, IGSF21, IGFBP6, TCHHL1, RNPS1, USP11,
MAPRE1, FOXP4, SAMSN1, MCCC1, GABRB3, OOSP2, CRIPTO, SNX17, ZMYM4, OPN1SW, ABI2, ADORA2B, RAB26, TMEM94, HARS1, SLC25A36, UGT1A1, LZTFL1, RGS10, RETN, MCRIP2, MSGN1, EXOC6, TSR3, TRMT6,
HMGCL, PRELID3A, CPNE6, JAGN1, MMS22L, CTSS, PLD3, ERCC6L, POLR2D, TCF12, ETS2, P2RY10, ALPG, PRPSAP1, RCAN1, CUL7, IMPA2, LAIR1, CYB5B, HDAC10, GALNT2, CYP2S1, PIEZO2, TLE6, PRMT9,
PRKAA2, CEP192, SLC39A9, TLE3, GNPTAB, ELK4, PSME1, UBE2G2, RBBP8, CXCL10, DLG2, RPAP1, GRXCR2, PRELP, GARIN5A, HOXD8, MTHFD2, ZNF483, DCTPP1, SSH2, RBP4, DNAJB12, BTRC, HS6ST2, PCDHGB3,
C8orf34, PKIG, APOOL, TRERF1, CLVS2, DCBLD1, RFX3, ZFX, ZDHHC13, TFRC, TADA2A, G6PC1, ATP13A3, KCNQ4, PGC, PCSK1N, SNX11, SLC9A6, PODXL2, ATP6V0A4, TMA16, SLC35E3, MAP9, UNC13D, ALG1,
ORMDL3, CACNG8, SSPOP, CHL1, AMBN, WDTC1, POFUT4, CNOT4, TRAM1L1, RIMS4, TSSC4, PGRMC2, RAB44, MINAR2, PRXL2B, CASTOR2, CCDC187, IGFBPL1, PRDM16, CDKN1A, DDX59, ALOXE3, TAF9B, GRPR, SLC14A2,
POLR3G, CSTF2T, MYLIP, RAB43, COL9A2, GBP2, SLC25A14, MROH6, NWD2, RNF41, COP1, GLDN, PHC2, RPRD1B, ARL5B, LSM2, MYBBP1A, RNF213, L3MBTL4, TMEM234, FOSL2, SLC5A3, WDHD1, COL6A2, BCL10,
SLC19A2, KDM2A, ZMYM1, TAP2, HUNK, MKRN2OS, CCDC121, SEC23A, CFAP276, POU5F1, PEX11B, CCN4, UCHL5, SCG3, PGRMC1, RPP25, RAB34, MTSS2, MGAT4C, CHST7, NAA60, EFCAB7, KCNK2, APOC2, CAPNS1,
TFAP2B, MEAF6, ABCB4, TSPAN31, SP110
